Relations of Homo sapiens HPS3 in curated interaction databases, through Pathway Commons

HPS3 interacts with ARMC5 (BioGRID) [PMID 33961781]; ATG7 (BioGRID) [PMID 33961781]; B4GALT2 (BioGRID) [PMID 33961781]; C9orf163 (BioGRID) [PMID 33961781]; CDRT15P3 (BioGRID) [PMID 33961781]; CHIA (BioGRID) [PMID 26186194]; CIB2 (BioGRID) [PMID 33961781]; D2HGDH (BioGRID) [PMID 33961781]; DHFR (BioGRID) [PMID 33961781]; DUSP16 (BioGRID) [PMID 33961781]; EFNB2 (BioGRID) [PMID 26186194]; ESR2 (BioGRID) [PMID 29509190]; F12 (BioGRID) [PMID 33961781]; FAM167A (BioGRID) [PMID 33961781]; FKBP5 (BioGRID) [PMID 35271311]; FKBP8 (BioGRID) [PMID 35271311]; HERC2 (BioGRID) [PMID 25476789]; HNRNPL (BioGRID) [PMID 28611215]; HPS5 (BioGRID/HPRD) [PMID 15030569, 33961781]; HPS6 (IntAct/BioGRID/HPRD) [PMID 15030569, 28514442, 33961781]; INF2 (BioGRID) [PMID 33961781]; KLHL34 (BioGRID) [PMID 33961781]; LOXL4 (BioGRID) [PMID 33961781]; MAP2K2 (BioGRID) [PMID 33961781]; MIF4GD (BioGRID) [PMID 33961781].
HPS3 interacts with NSUN5P1 (BioGRID) [PMID 33961781]; NXF1 (BioGRID) [PMID 22658674]; PPM1M (BioGRID) [PMID 33961781]; PSMD14 (BioGRID) [PMID 30745168]; PUDP (BioGRID) [PMID 33961781]; RAB7A (BioGRID) [PMID 34432599]; RAB9A (IntAct/BioGRID) [PMID 29568061, 34079125]; SIRT6 (IntAct/BioGRID) [PMID 28514442]; SKAP1 (BioGRID) [PMID 26186194]; SLC25A48 (BioGRID) [PMID 33961781]; SOHLH1 (BioGRID) [PMID 33961781]; SULT1C4 (BioGRID) [PMID 33961781]; TCL1B (IntAct/BioGRID) [PMID 26186194, 28514442, 33961781]; THBS3 (BioGRID) [PMID 26186194]; TKT (BioGRID) [PMID 33961781]; TRMU (BioGRID) [PMID 33961781]; VIRMA (BioGRID) [PMID 29507755]; ZNF252P-AS1 (BioGRID) [PMID 33961781].
HPS3 is in a complex with BLOC1S1 (CORUM) [PMID 16837549]; BLOC1S2 (CORUM) [PMID 16837549]; BLOC1S3 (CORUM) [PMID 16837549]; BLOC1S4 (CORUM) [PMID 16837549]; BLOC1S5 (CORUM) [PMID 16837549]; BLOC1S6 (CORUM) [PMID 16837549]; DTNBP1 (CORUM) [PMID 16837549]; HPS5 (IntAct/CORUM) [PMID 14681455, 15030569, 16837549, 23247405, 23726022, 25189619 and 1 more]; HPS6 (IntAct/CORUM) [PMID 14681455, 15030569, 16837549, 23247405, 23726022, 25189619 and 1 more]; SNAPIN (CORUM) [PMID 16837549].